double-stranded DNA binding
Dictyostelium discoideum, Gene Ontology annotations

Binding to double-stranded DNA.

Identifier: GO:0003690
Synonyms: dsDNA binding
Parent terms: is a DNA binding
Child terms with annotated genes: double-stranded telomeric DNA binding (1); mismatched DNA binding (11); sequence-specific double-stranded DNA binding (111)
Aspect: molecular function
Evidence codes: IBA biological aspect of ancestor; IEA electronic annotation; ISS sequence or structural similarity

Genes annotated directly (7):
- DDB_G0273139 (hypothetical protein): enables, IEA; ISS; IBA
- DDB_G0273611 (hypothetical protein): enables, IEA; ISS; IBA
- DDB_G0284241 (proteasome component region PCI domain-containing protein): enables, IEA; IBA
- ku70 (ATP-dependent DNA helicase): contributes to, IBA | enables, ISS PMID:16112620; ISS PMID:16243037
- ku80 (ATP-dependent DNA helicase): contributes to, IBA | enables, ISS PMID:16112620; ISS PMID:16243037
- mnd1 (meiotic nuclear division protein 1): enables, IEA; ISS
- rad50 (DNA recombination/repair protein): enables, ISS

Genes annotated directly: contributes to, IBA (6):
msh1, msh2, msh3, msh4, msh5, msh6

Genes annotated directly: enables, IBA (9):
- DDB_G0269816 (kin17-like protein)
- DDB_G0273125 (hypothetical protein)
- DDB_G0273869 (hypothetical protein)
- DDB_G0279761 (G11 family protein kinase)
- H1 (calmodulin-binding protein)
- hop2 (hypothetical protein)
- smc3 (structural maintenance of chromosome protein)
- suvA (SET domain-containing protein)
- xrcc3 (AAA ATPase domain-containing protein)

Further genes annotated to more specific terms (115):
E2F, DDB_G0280261, gtaT, nfyC-2, MYH, gtaQ, hspC, tcea1, DDB_G0293590, DDB_G0292990, bzpC, dstB, DDB_G0267532, mlh1, DDB_G0279863, rfa1, gtaL, brf1, DDB_G0293846, DDB_G0273231, srfC, pms1, DDB_G0268662, cdc45, srfA,
gtaO, DDB_G0287317, mybB, DDB_G0271754, orcE, DDB_G0269936, hbx3, DDB_G0273679, DDB_G0289529, hbx10, trfA, gtf2a1, gtf2b, nfyB, DDB_G0284091, DDB_G0279243, DDB_G0268914, dstC, mybL, tfdp2, DDB_G0275091, orcC, DDB_G0270760, DDB_G0270410, rblA,
DDB_G0268866, gtaG, nfyC-1, DDB_G0268506, hbx9, polA1, DDB_G0274399, gtaK, gtaC, DDB_G0274687, DDB_G0285243, DDB_G0272839, gtaN, gtaJ, dimB, gtaX, gtaE, mybQ, DDB_G0279565, DDB_G0269842, hbx11, DDB_G0268660, DDB_G0281165, bdp1, drap1,
gtaF, DDB_G0271052, hbx6, DDB_G0279767, DDB_G0283945, taf2, hbx2, wrky1, mybC, stkA, mybA, bzpJ, DDB_G0284441, dstA, DDB_G0290073, orcD, mcm5, DDB_G0283201, mlh3, gtaH, DDB_G0291342, orcA, DDB_G0290947, DDB_G0274953, DDB_G0268924,
mybAA, srfB, DDB_G0275983, hbx4, dstD, gtaI, mybN, DDB_G0291904, srfD, bzpL, mybD, jcdH, DDB_G0270046, bzpF, orcB
